microRNA set: positive regulation of ureter smooth muscle cell differentiation (GO:2000063)
Species: Homo sapiens
Database: miEAA, GO Annotations indirect mature

microRNAs (19):
- hsa-miR-1292-3p
- hsa-miR-1471
- hsa-miR-147a
- hsa-miR-1913
- hsa-miR-223-5p
- hsa-miR-297
- hsa-miR-324-3p
- hsa-miR-335-5p
- hsa-miR-4313
- hsa-miR-4781-3p
- hsa-miR-548az-5p
- hsa-miR-548t-5p
- hsa-miR-567
- hsa-miR-595
- hsa-miR-6818-5p
- hsa-miR-6867-5p
- hsa-miR-6882-3p
- hsa-miR-6887-3p
- hsa-miR-7108-3p
